microRNA set: positive regulation of superoxide dismutase activity (GO:1901671)
Species: Mus musculus
Database: miEAA, GO Annotations indirect mature

microRNAs (14):
mmu-miR-124-3p, mmu-miR-125b-5p, mmu-miR-15a-5p, mmu-miR-19a-3p, mmu-miR-1b-5p, mmu-miR-296-3p, mmu-miR-298-5p, mmu-miR-351-5p, mmu-miR-466b-3p, mmu-miR-466c-3p, mmu-miR-466f-3p, mmu-miR-466m-3p, mmu-miR-466o-3p, mmu-miR-466p-3p
